Gene list: PMC8962202-Table2.XLSX-OCI-AML3 3 h-Differentially Modulated Proteome In OCI-AML3 Cells Treated With CIGB-300 Peptide During 3 H Respect To Non-Treated Cells P-Value 0 05 And FC 1 5 RUNX2
Species: Homo sapiens
Database: Enrichr library Rummagene transcription factors
Study: PMC8962202
Set type: gene sets mined from supplementary tables of open-access papers
Resource: https://rummagene.com/

Genes (56):
- BAK1 (BCL2 antagonist/killer 1)
- C3 (complement C3)
- CCND3 (cyclin D3)
- CD151 (CD151 molecule (Raph blood group))
- COTL1 (coactosin like F-actin binding protein 1)
- DCTPP1 (dCTP pyrophosphatase 1)
- DNAJC25 (DnaJ heat shock protein family (Hsp40) member C25)
- DNAJC25-GNG10 (DNAJC25-GNG10 readthrough)
- DTX3L (deltex E3 ubiquitin ligase 3L)
- EIF3J (eukaryotic translation initiation factor 3 subunit J)
- FPGS (folylpolyglutamate synthase)
- GCLM (glutamate-cysteine ligase modifier subunit)
- GNG7 (G protein subunit gamma 7)
- GORASP2 (golgi reassembly stacking protein 2)
- GPS1 (G protein pathway suppressor 1)
- GSDMD (gasdermin D)
- GSTCD (glutathione S-transferase C-terminal domain containing)
- HABP2 (hyaluronan binding protein 2)
- HDDC3 (HD domain containing 3)
- HMGN1 (high mobility group nucleosome binding domain 1)
- IRF3 (interferon regulatory factor 3)
- KLHL11 (kelch like family member 11)
- L3HYPDH (trans-L-3-hydroxyproline dehydratase)
- LIMK1 (LIM domain kinase 1)
- LIN54 (lin-54 DREAM MuvB core complex component)
- MARCKS (myristoylated alanine rich protein kinase C substrate)
- METAP1 (methionyl aminopeptidase 1)
- MFNG (MFNG O-fucosylpeptide 3-beta-N-acetylglucosaminyltransferase)
- MGMT (O-6-methylguanine-DNA methyltransferase)
- MLKL (mixed lineage kinase domain like pseudokinase)
- MRPS16 (mitochondrial ribosomal protein S16)
- MTPN (myotrophin)
- MYG1 (MYG1 exonuclease)
- NEDD4L (NEDD4 like E3 ubiquitin protein ligase)
- NFIC (nuclear factor I C)
- NFKBIL1 (NFKB inhibitor like 1)
- NKAPD1 (NKAP domain containing 1)
- NOL4L (nucleolar protein 4 like)
- OARD1 (O-acyl-ADP-ribose deacylase 1)
- OGFOD2 (2-oxoglutarate and iron dependent oxygenase domain containing 2)
- PARP2 (poly(ADP-ribose) polymerase 2)
- PLPP6 (phospholipid phosphatase 6)
- PTEN (phosphatase and tensin homolog)
- RAC1 (Rac family small GTPase 1)
- RTTN (rotatin)
- SH3PXD2B (SH3 and PX domains 2B)
- SLC39A7 (solute carrier family 39 member 7)
- SMYD5 (SMYD family member 5)
- STAT5A (signal transducer and activator of transcription 5A)
- TIMM17A (translocase of inner mitochondrial membrane 17A)
- TNFSF9 (TNF superfamily member 9)
- TPM3 (tropomyosin 3)
- VCAN (versican)
- VPS13A (vacuolar protein sorting 13 homolog A)
- ZC3H6 (zinc finger CCCH-type containing 6)
- ZC3H8 (zinc finger CCCH-type containing 8)
